Curated Gene Ontology annotations of one organism
Evidence codes: ISS sequence or structural similarity

extracellular region (cellular component, GO:0005576)
- CLE-1 (CLAVATA3/ESR (CLE)-related protein 1): located in, ISS

host cell cytoplasm (cellular component, GO:0030430)
- CLE-1: located in, ISS

host extracellular region (cellular component, GO:0043655)
- CLE-1: located in, ISS

Organism: Globodera rostochiensis
